Kinase: KHS1 (mitogen-activated protein kinase kinase kinase kinase 5)
Species: Homo sapiens
Database: KEA3, The Kinase Library library
Content: substrates predicted from peptide-array kinase motifs

Predicted substrates (834):
AANAT, AATF, ABCC4, ABI1, ABI2, ABL1, ABL2, ABLIM1, ABR, ACAP1, ACD, ACIN1, ACTA1, ACTA2, ACTB, ACTC1, ACTG1, ACTG2, ACTN1, ACTN2, ACTN3, ACTN4, ADAM10, ADAR, ADCY2,
ADD1, ADGRL1, ADRA1D, ADRA2A, AEBP2, AFAP1, AFAP1L1, AFDN, AFF1, AGAP3, AGFG1, AGMO, AGPS, AGTR1, AHDC1, AHNAK, AIP, AKAP12, AKAP13, AKAP5, AKT1S1, ALYREF, AMER1, AMOT, AMOTL2,
ANAPC1, ANKS4B, ANKS6, ANKZF1, ANO6, ANXA6, APC, APLP2, ARAP3, ARCN1, AREL1, ARHGAP17, ARHGAP18, ARHGAP21, ARHGAP25, ARHGAP27, ARHGAP35, ARHGAP39, ARHGAP45, ARHGEF26, ARHGEF40, ARPC4, ARPC4-TTLL3, ARPP21, ARVCF,
ASAP1, ASIC2, ATOSB, ATP7A, ATP8B1, ATXN2L, AURKA, AURKB, BAG6, BAIAP2, BAIAP2L1, BANK1, BARD1, BCAR3, BCL9, BCLAF1, BICD1, BIN1, BIN2, BLM, BORA, BORCS6, BRAF, BRAT1, BRSK2,
BUB1, BUB1B, BUD13, CABLES1, CAMKK1, CAMSAP1, CAMSAP2, CAPN1, CAPZB, CARD9, CARMIL1, CASKIN1, CASKIN2, CASP3, CASP7, CASR, CASS4, CAVIN2, CBARP, CBL, CBX3, CCDC85C, CCDC88A, CCDC88C, CCNY,
CCT3, CCT6A, CD226, CD7, CD99L2, CDC42BPB, CDCA2, CDCA3, CDCA7, CDK11A, CDK11B, CDK12, CDK13, CDR2L, CEP131, CEP135, CEP170, CEP192, CEP43, CEP72, CGN, CHAMP1, CHCHD3, CHD8, CHKB,
CHP1, CLASP1, CLCN1, CLDN18, CLIP1, CLK2, CLTC, CNOT12, COBL, COBLL1, COL17A1, CORO1A, CORO1B, CPOX, CRACDL, CREBBP, CRIP1, CRIP2, CSNK1D, CSNK1E, CSNK2B, CSRP1, CSRP2, CTNND1, CTPS1,
CTTNBP2, CTTNBP2NL, CXADR, CYBA, CYBRD1, CYFIP1, CYP2E1, CYTH2, CYTIP, DAPK3, DAPP1, DAXX, DCAF1, DCBLD1, DCBLD2, DCC, DCLK2, DCLRE1C, DDX17, DEF6, DEK, DENND1A, DENND2C, DERL1, DGAT1,
DGKG, DIP2A, DIP2B, DIP2C, DLG5, DMWD, DNAJC6, DNM3, DOCK10, DOCK5, DOCK6, DOCK7, DOCK9, DSC3, DSP, DVL3, DYNC1H1, E4F1, EEF2K, EEPD1, EGFR, EGR1, EHD2, EHD4, EIF1,
EIF1B, EIF2AK2, EIF4G1, ELF1, ELFN1, ELMO2, ENAH, ENSA, ENTR1, EP300, EPB41L2, EPB41L4B, EPPK1, EPRS1, EPS8, EPS8L1, EPS8L2, ERBB2, ERBB4, ERBIN, ERCC6L, ESAM, ESYT1, EVA1B, EVI2A,
EXOC1, EXOC2, EXOC3L2, EZR, F11R, FAM111B, FAM171A1, FAM241B, FARP1, FASN, FBXW7, FCGR2A, FGF1, FGG, FHDC1, FHOD1, FLII, FLOT1, FMNL2, FMNL3, FNBP1, FOXG1, FOXP4, FRK, FRMD4B,
FRYL, FSCN1, FTSJ1, FXN, FXYD1, GAB2, GANAB, GARRE1, GCLM, GCN1, GEMIN5, GFAP, GIMAP1-GIMAP5, GIPC1, GIPC3, GIT1, GIT2, GMIP, GMNN, GMPR2, GPATCH8, GPKOW, GPR37, GPRC5B, GPRIN1,
GRIA1, GRIP1, GSDME, GSE1, GSTA4, GTF2IRD1, H1-2, H2BC10, H2BC12, H2BC12L, H2BC13, H2BC14, H2BC15, H2BC18, H2BC21, H2BC4, H2BC5, H2BC6, H2BC7, H2BC8, H2BC9, HABP4, HASPIN, HAUS8, HCK,
HECTD1, HERC2, HIVEP1, HK2, HNRNPA1, HNRNPA1L2, HNRNPA3, HNRNPF, HNRNPK, HNRNPL, HRH1, HSPB1, HSPB8, HUWE1, IDH2, IFRD1, IL2RA, ILF3, ILK, INA, INF2, INSR, IRF3, IRS2, IRS4,
ITCH, ITGB4, ITPR3, JUN, JUP, KANK2, KCNA5, KCND3, KCNH2, KCNJ1, KCNJ12, KCNQ1, KCNQ2, KCNQ3, KDM5A, KHDRBS1, KIAA0930, KIAA1217, KIAA1549L, KIAA1671, KIF13A, KIF13B, KIF14, KIFC1, KLF10,
KLF2, KLF4, KMT2B, KSR1, LAD1, LARP1, LCA5, LDB3, LEMD3, LIG3, LIMK2, LIMS1, LIX1L, LMBRD2, LMNA, LPAR1, LPP, LRCH1, LRCH2, LRRC47, LRRC8D, LRRFIP1, LSG1, MACF1, MADD,
MAP2, MAP2K1, MAP3K11, MAP3K21, MAP3K3, MAP3K7, MAP4, MAP4K1, MAP4K2, MAP4K3, MAP7, MAP7D1, MAP7D3, MAPKAP1, MAPRE2, MARS1, MARVELD2, MAZ, MCTP2, MCTS1, MED29, MEPCE, MICAL1, MICALL1, MICALL2,
MIS18BP1, MLLT1, MLLT10, MMP14, MOB1A, MOB1B, MOB3A, MORC3, MPHOSPH9, MPRIP, MSH6, MSN, MSX2, MTCL2, MTMR10, MTSS1, MTSS2, MUC1, MYBBP1A, MYCBP2, MYH1, MYH13, MYH2, MYH7, MYL9,
MYO10, MYO18A, MYO1E, MYO1F, MYO1G, MYOD1, NAV1, NAV2, NAV3, NCF4, NCKAP5, NCKAP5L, NDRG2, NELFA, NEO1, NES, NF1, NF2, NFATC3, NFIC, NFKB2, NHERF1, NHSL1, NHSL3, NIFK,
NLGN4X, NMNAT1, NOLC1, NOP2, NOTCH2, NOX5, NOXA1, NOXO1, NPR1, NSD1, NUMA1, NUMB, NUMBL, NUP133, NUP35, NUP93, NUSAP1, NYAP2, OGFR, OSBPL10, OSBPL9, P4HB, PA2G4, PACSIN2, PAK4,
PAK6, PALM2AKAP2, PARD3, PARD6A, PARD6B, PARD6G, PARP4, PARVA, PARVB, PATJ, PATZ1, PCBP2, PCIF1, PDLIM5, PDPK1, PEG3, PELI1, PFKFB2, PFKP, PHACTR4, PHC3, PHF2, PHIP, PHLDB1, PHLDB2,
PHLPP1, PHRF1, PI4KA, PIGB, PIP4K2A, PIP5K1A, PITPNA, PKD2, PKMYT1, PKP1, PKP2, PKP3, PKP4, PLCB2, PLD1, PLEC, PLEKHA4, PLEKHA5, PLEKHA7, PLEKHG1, PLEKHG3, PLEKHH1, PLEKHO1, PLK1, PLK4,
PLSCR1, PLXNB1, PNP, POF1B, POLD2, POLR1G, POM121C, PPFIA1, PPFIBP1, PPFIBP2, PPIP5K1, PPM1H, PPP1R11, PPP1R13B, PPP1R13L, PRAG1, PRDM2, PRDX1, PRICKLE1, PRKACA, PRKACB, PRKACG, PRKCD, PRKDC, PROSER2,
PRP4K, PRPF31, PRPF38B, PRR15, PRR5L, PRRC2A, PRRC2B, PRRC2C, PRRT3, PTGDR2, PTP4A1, PTP4A2, PTPN14, PTPN18, PTPN6, PTTG1, PUM1, PUM2, PYGO2, PYM1, RAB11FIP1, RAB23, RAB40C, RAB44, RAB7A,
RABGEF1, RACGAP1, RACK1, RAD17, RAI14, RALA, RANBP2, RAP1GAP, RAPH1, RASA1, RASAL3, RASSF1, RASSF8, RB1, RBM12B, RBM25, RC3H1, RDX, REEP3, RELB, REPS1, RFC3, RFX7, RGPD1, RGPD2,
RGPD3, RGPD4, RGPD5, RGPD6, RGPD8, RIC3, RICTOR, RIGI, RING1, RIPK3, RNF169, RNF217, RPL15, RPL3, RPL4, RPL7, RPP38, RPS20, RPS7, RRAS, RRP1B, RUSC2, S1PR1, SAC3D1, SACK1B,
SAMD14, SAMSN1, SAPCD2, SBNO1, SCAMP4, SCARF2, SCD, SCEL, SCN1A, SCN5A, SCNM1, SENP1, SEPTIN5, SEPTIN7, SEPTIN9, SF3A1, SH2D4B, SH3KBP1, SH3PXD2A, SH3RF2, SHB, SHC1, SHKBP1, SHOC2, SIPA1L3,
SKP2, SLC12A5, SLC1A3, SLC30A1, SLC44A2, SLC45A4, SLC6A3, SLC9A1, SLK, SMCR8, SMG5, SMN1, SMN2, SMPD3, SNRPA1, SOCS6, SORBS1, SORBS2, SPAG9, SPAST, SPECC1L, SPN, SPTBN1, SPTBN2, SRCAP,
SRRM1, SRRM2, SRSF2, SRSF3, SSH2, STIM1, STK10, STK11, STK24, STK26, STK3, STK38, STK38L, STK4, STXBP5, STYX, SUCLG1, SVIL, SYBU, SYK, SYNE4, SYNPO2, SYNRG, SYT6, TACC2,
TACC3, TADA3, TAF9, TAMALIN, TAOK1, TAOK2, TARS1, TBC1D1, TBC1D3, TBC1D4, TBC1D5, TBXA2R, TCEAL1, TERF1, THEMIS2, THOC5, TIAM2, TIRAP, TJP1, TJP2, TJP3, TLN1, TLN2, TMCC1, TMEM169,
TMEM245, TMF1, TMUB1, TNFRSF1A, TNIK, TNKS, TNNI1, TNNI3, TNRC6C, TNS1, TNS2, TP53, TP53BP2, TPD52L2, TRA2B, TRAF2, TRIO, TRIOBP, TRIP12, TRMO, TRPA1, TRPC1, TRPC6, TRPM7, TRPV6,
TSN, TTC7A, TTF1, TTN, TUBB1, TUT7, UBASH3B, UBR4, UFD1, ULK1, UNK, USP14, USP15, USP32, USP43, USP54, USP6, UTP15, UTP25, VCL, VDAC1, VDAC2, VDAC3, VDR, VEPH1,
VGLL4, VHL, VIM, VIRMA, VRK1, WASHC2A, WASHC2C, WDR11, WDR37, WIPF2, WNK1, WNK4, WWC3, YAP1, YBX3, ZC3H11A, ZC3H11B, ZC3H13, ZCCHC17, ZCCHC7, ZDHHC18, ZDHHC8, ZFYVE26, ZIC1, ZIC2,
ZIC5, ZNF148, ZNF24, ZNF316, ZNF57, ZNF592, ZNF687, ZNF771, ZNF777
